# Unfolded protein response

Organism: Homo sapiens
Source: Harmonizome dataset WikiPathways Pathways 2024
Set type: pathway
Association: protein-pathway associations from curated pathways
Measurement: association by literature curation

Genes (23):
ATF4 ATF6 BBC3 BCL2 BCL2L11 BID CASP2 DDIT3 EIF2AK3 EIF2S1 ERN1 HSPA5 IL1B MBTPS1 MBTPS2 NFE2L2 PMAIP1 PPP1R15A RTCB TNFRSF10B TP53 TXNIP XBP1

Link: https://www.wikipathways.org/pathways/WP4925.html
